GO term: proteasome localization
Species: Homo sapiens
Database: Gene Ontology annotations
Description: Any process in which the proteasome is transported to, or maintained in, a specific location.
Identifier: GO:0031144
Synonyms: establishment and maintenance of proteasome localization; proteasome localisation
Parent terms: is a protein-containing complex localization
Aspect: biological process
Evidence codes: IDA direct assay

Genes annotated directly (2):
- AKIRIN2 (akirin 2): involved in, IDA PMID:34711951
- IPO9 (importin 9): involved in, IDA PMID:34711951
